COBL
Homo sapiens, miEAA, NPInter mature

microRNAs (28):
hsa-miR-4257 hsa-miR-589-3p hsa-miR-96-3p hsa-miR-4280 hsa-miR-4265 hsa-miR-2114-3p hsa-miR-149-3p hsa-miR-4302 hsa-miR-650 hsa-miR-595 hsa-miR-3065-3p hsa-miR-4276 hsa-miR-3161 hsa-miR-4296 hsa-miR-644a hsa-miR-766-3p hsa-miR-490-3p hsa-miR-2115-3p hsa-miR-1257 hsa-miR-183-3p hsa-miR-1324 hsa-miR-4310 hsa-miR-4322 hsa-miR-574-3p hsa-miR-338-3p
hsa-miR-891b hsa-miR-1271-5p hsa-miR-512-3p
